Cell type: Cluster 3, Colon
Species: Homo sapiens
Database: singleCellBase
Papers: Single-cell transcriptional profiling reveals the heterogenicity in colorectal cancer
Tissue: Colon

Markers, PMID 31441872 (3):
TSPAN6, PFDN4, TIMM13
